# amnioproctodeal invagination

Organism: Drosophila melanogaster
Source: FlyBase phenotype annotations (phenotypic class, or the anatomical structure affected)

The posterior invagination of ectoderm that gives rise to part of the digestive system.

Genes whose perturbation gives this phenotype (11):
- cact (cactus): cact<13> (maternal effect) PMID:2492966
- csw (corkscrew): csw<5> PMID:8948575
- cta (concertina): cta<Germ.R277H> PMID:9435280; cta<5> PMID:1935689; cta<Germ.R277C> PMID:9435280; 1 more
- dl (dorsal): dl<1> PMID:9570779
- ecd (ecdysoneless): ecd<1>
- fog (folded gastrulation): fog<hs.PM> PMID:9435280; fog<4> PMID:8137424
- fs(2)mel3 (female sterile (2) maternal effect lethal 3): fs(2)mel3<3> (maternal effect); fs(2)mel3<2> (maternal effect)
- RhoGEF2 (Rho guanine nucleotide exchange factor 2): RhoGEF2<1.1> (germline clone) PMID:9428514; RhoGEF2<4.1> (germline clone) PMID:9428514
- sax (saxophone): sax<2> (maternal effect) PMID:2492966; sax<1> (maternal effect) PMID:2492966
- spg (sponge): spg<unspecified> (maternal effect) PMID:28305343
- tsl (torso-like): tsl<Δ> (maternal effect) PMID:28495958

Identifier: FBbt:00000123
Parent terms: is a multicellular structure; part of gastrula embryo
